Organism: Homo sapiens
Source: DSigDB
Evidence: Therapeutic Target Database

Inhibitor (4):
ADORA3, ADORA1, ADORA2B, ADORA2A

Antagonist (1):
- ADORA2A (adenosine A2a receptor)

Drug s (1):
- ADORA2A (adenosine A2a receptor)

Compound: Tonapofylline
